# HAUS7

Organism: Homo sapiens
Source: Harmonizome dataset Pathway Commons Protein-Protein Interactions
Set type: interacting protein
Association: protein-protein associations from low-throughput or high-throughput protein-protein interaction data
Measurement: association by data aggregation

HAUS augmin-like complex, subunit 7. This gene encodes a subunit of the augmin complex, which regulates centrosome and mitotic spindle integrity, and is necessary for the completion of cytokinesis. The encoded protein was identified by interaction with ubiquitin C-terminal hydrolase 37. Alternative splicing results in multiple transcript variants. [provided by RefSeq, Sep 2012] (NCBI Entrez Gene Database, 55559)

Genes (593):
NUF2, RBM17, MSH6, IQGAP1, USP24, HDAC2, MED12L, DOCK5, PHGDH, EIF3I, HNRNPU, PSMD3, ACTR2, RFC4, TUBA1C, CAPG, SFI1, SNX2, DMAP1, TRMT112, RBMX, XPO5, PLK1, ZBTB7C, U2AF2,
BUB3, CDC73, MED24, AURKB, PSMC4, TMPO, ACTB, NACC1, INTS6, NUP107, SEPTIN9, HSPD1, U2AF1, GOLGB1, ANLN, NUDT21, MSH2, SUGT1, EFTUD2, DDX52, DIDO1, UMPS, KIF21A, YBX3, PSMD2,
COPS5, ANXA7, PPP2R1A, YWHAE, ANAPC2, SYMPK, PRPF19, ELF2, WDR33, RUVBL2, MED27, FUS, ERCC1, TUBG1, SCYL2, RFC3, TUBGCP4, SEH1L, PCM1, SRRM1, TUBG2, CPSF7, RAD50, EWSR1, SART1,
RBBP5, GNAI3, ABCF3, MED8, POLR2B, RPL24, MAP7, VPS33B, EXOC7, DDX31, TUBGCP2, NCOR1, USO1, ZNF638, LUC7L3, PSMD13, TLN2, SRSF3, HLTF, SNRPD1, DHX29, PFKM, PRPF6, ORC2, DDX39A,
ZC3HC1, NSUN5, SF3A1, SNRNP200, HSP90B1, RPS6KB2, HUWE1, UBE2S, STAT3, RPL31, WDR18, ETV6, FANCI, DSP, POLR2E, BAZ1A, TRIP13, ARID1A, TAF5L, DDX41, SEC24C, ARHGEF2, POLR2F, ATF4, MED17,
MED29, MED9, CDC16, GNAI2, HBS1L, EIF4A2, CSE1L, MTREX, MAP2K4, CDKN2AIP, PCBP2, IPO7, STAG2, EIF2S3, GNB4, RPS13, SUMO1, KPNA2, PRP4K, EPS8L2, FASN, HAUS4, FERMT1, BEGAIN, EXOC5,
MED6, RCOR1, HAUS2, RUVBL1, SPTAN1, HSPB1, GTF3C2, HNRNPK, GNAT3, SENP3, UBB, PPFIA1, TWF1, VIM, PSMC5, NONO, EIF3G, SETX, RFX1, MED23, SF3B2, BCAS2, BCLAF1, ELAVL1, COPG2,
CLINT1, PARP1, PAK4, NEDD1, DYNC1LI2, CTNND1, PTBP2, PARVB, UPF1, PCNT, SPEN, FHOD1, GNAT2, TRIM28, PRPF3, NPM1, DYNC1LI1, MED1, GNB3, DRG1, CNOT12, POLR2L, SMC1A, SCRIB, PTBP3,
TTN, SRSF4, RTCB, SNRNP70, TIAL1, TPX2, ANAPC7, POLR3E, MED19, LENG9, CDC23, COPB1, AIFM1, FANCD2, PKN2, SMARCE1, CCT8, UBE2N, PRKDC, CCNB1, ANAPC1, RFC5, CHEK1, MED22, TBL1XR1,
TRAP1, HAUS5, CDC20, TLN1, EEF1A1, KNL1, GEMIN4, SUPT16H, MYH9, COPA, BUB1B, DHX40, POLD1, CCT6A, GTF3C5, GSDME, MTA2, NAT10, LAS1L, NOP58, DNM1L, GNAI1, DCTN2, RBBP7, KHDRBS1,
PSMC1, POLR2G, MED7, OXSR1, DNALI1, CAPZA1, PICALM, CKAP5, UBC, EHD1, MATR3, SHC1, GNB2, HSPA1L, GNAS, POLR2I, KIF11, HIRA, MYBBP1A, RFC2, DIAPH1, PELO, MED16, NUDC, UBN1,
GTF2I, DTYMK, RNF17, CCT7, HNRNPF, HSPA12A, GNB1, LMO7, BZW1, PFKP, MED4, CCT4, DDX19B, MED11, MPP2, KIF2C, NIBAN2, VPS33A, CHD8, XRN2, CDK8, TRUB1, USP10, ACTL6A, LIMS1,
DNM2, SMARCA5, TMOD3, SMARCC1, HNRNPC, SCAF8, UBA5, ILF2, MED13, MED28, DDX47, CCT3, SF3B1, RBM39, RBBP4, MAP2K7, CUL1, SNAPC4, HIC2, DICER1, ROCK2, TRRAP, PSMD11, BRD2, MED10,
PSMD12, HAUS6, ETF1, RXRB, CCT5, BID, NRG1, BTAF1, EIF3B, COPG1, CARD10, TRIM21, POLR2C, CDC27, MARK2, INTS8, PSMD1, PTBP1, CNOT10, CLASP1, GULP1, LMNA, PUM1, MELK, YLPM1,
SNX12, DDX19A, GATAD2A, HNRNPH1, RNF32-DT, SMC3, SRSF1, TNPO1, MYO15B, EIF2D, PPP1CA, GNAL, HNRNPM, EDC4, MED30, EXOC2, EXOC4, TMLHE, BUB1, PPM1D, RPL13, SSUH2, MED25, MRE11, VPS36,
BRD7, DNAJA1, TCP1, PLRG1, HAUS1, NCAPH, TANC2, HELLS, LRRFIP2, SNRNP40, CTNNA1, RALY, KIF4A, SNW1, SRP72, STAB1, YEATS4, BSG, DDX6, INTS1, UBL4A, NFKB2, DDB1, WRNIP1, MED20,
PNN, ALDH18A1, SNRPE, DYNC1H1, POLR2D, POLR1C, HIP1R, KDM1A, SMARCB1, RPLP0, ACTR1A, UBE2M, GTPBP1, CDK19, MVP, AKAP8, SSBP1, NUP155, DIMT1, SMN2, THRAP3, SMCHD1, TUBB, HSPA5, SF3A3,
SF3A2, MTA3, UCHL5, SNRPA, TACC2, PSMC6, CWC15, CCT2, TUBA4A, AP1B1, TARDBP, BAG2, ECT2, PDLIM7, TUBGCP3, RNF130, ARFIP1, PTMS, SNRPA1, PARVA, MED12, PRPF8, UNC45A, CPSF2, EPB41L3,
GPS2, TSG101, LRRC1, SMC2, ERCC6L, DDX3X, POLR2A, MDN1, MACF1, MED13L, GEMIN6, SRP68, DDX42, AFG2A, KANSL1, SREK1, EIF4A3, RANGAP1, CCNC, SRP54, POLR2H, RPS6KA4, DOCK8, IPO5, HAUS3,
EPPK1, CMSS1, CNOT1, ERAL1, RFX5, DDX5, SMC4, GMPS, HSPA8, DDX39B, RCN1, NIPBL, ENAH, INTS3, USP39, U2SURP, CDC5L, BRD8, TNFAIP2, GNAO1, EIF5B, COPB2, PSMC2, RBM7, NELFB,
LRRC40, ANXA11, GAPDH, HAUS8, RPL22, CYC1, KPNB1, CPSF3, MED18, EIF4G2, FAF1, CHD1L, DDX20, RAD18, ARGLU1, HSP90AA1, MED31, ARCN1, SMARCC2, HSP90AB1, SHROOM3, HDLBP, ABCF1, EIF2B4, ADNP,
ITPK1, PCBP1, POLR2J, HDAC1, CDK9, MAGEE2, GNAT1, MED26, MED15, DEPDC7, ELP1, CHERP, NBN, TAF15, DDX17, HSPA6, TPR, PRCC, THAP1, RBM45, PLEC, AHNAK, GCN1, BRD4, MAD1L1,
UPF2, SIN3A, LRWD1, FEN1, TUBB4B, EHMT1, SPTBN1, MED14, RIF1, NDC80, SMARCAD1, CSTF3, IPO9, VPS51, RACGAP1, RAVER1, NUP93, RANBP2, NSF, POLR3D, EHD4, TPM1, SMARCD1, HNRNPA2B1, SNRPD3,
MED21, PSTPIP2, ORC3, SEC23A, ZBTB9, SRSF7, NCAPD2, STK24, SF3B3, CNOT3, PSMC3, NF1, RBM4, EXOSC10, EIF4A1, SFPQ, ARHGEF1, TRMT1L

Link: http://www.ncbi.nlm.nih.gov/gene/55559
